Ikzf2 (IKAROS family zinc finger 2)
Mus musculus, TFLink, small- and large-scale evidence

Targets (2396):
1810010H24Rik, 1810062G17Rik, 2310022A10Rik, 2310033P09Rik, 2310057M21Rik, 2310061I04Rik, 3110001I22Rik, 4930404H24Rik, 4933406P04Rik, 6430548M08Rik, 6430550D23Rik, A930009A15Rik, Aacs, Aasdhppt, Aatf, Abca17, Abca3, Abcb10, Abcc1, Abcc10, Abcc5, Abcd3, Abce1, Abcf1, Abcf3,
Abcg1, Abhd10, Abhd11, Abhd13, Abhd14a, Abhd14b, Abhd17a, Abhd18, Abhd4, Abhd5, Abi1, Abi2, Abitram, Acaa1a, Acaa2, Acaca, Acad10, Acad12, Acadm, Acap2, Acap3, Acat1, Acat2, Acd, Acin1,
Acot13, Acot7, Acox1, Acp1, Actb, Actn4, Actr10, Actr1a, Actr3, Actr8, Acyp1, Adam10, Adamts6, Adck5, Adcy9, Adi1, Adipor2, Adrm1, Adss1, Adss2, Aebp2, Afap1, Afg3l1, Aftph, Agap3,
Ago1, Agtpbp1, Ahcyl1, Ahcyl2, Aifm1, Aig1, Akap1, Akap10, Akap13, Akap8, Akip1, Akirin2, Akr7a5, Akt2, Alas1, Aldh16a1, Aldoa, Alg1, Alg2, Alg5, Alg8, Alkbh4, Alkbh5, Alms1, Amacr,
Amz2, Anapc10, Anapc15, Anapc16, Anapc2, Angel2, Ankle1, Ankrd10, Ankrd24, Ankrd26, Ankrd37, Anln, Ano6, Antxr1, Anxa5, Ap1m1, Ap1s1, Ap1s3, Ap2a2, Ap2m1, Ap3b1, Ap3m2, Ap4b1, Apaf1, Apbb3,
Apc, Aqp11, Arf4, Arf6, Arfgap3, Arhgap1, Arhgap26, Arhgap35, Arhgap39, Arhgdia, Arhgef39, Arid4a, Arid4b, Arl1, Arl16, Arl3, Arl5a, Arl6, Arl6ip1, Arl6ip5, Arl8b, Armc6, Armc8, Arpc1a, Arpc2,
Arpc5, Arpc5l, Arrb2, Arrdc3, Arsk, Arv1, Asap1, Asb8, Ascc1, Asnsd1, Asrgl1, Asxl2, Atad1, Atad2, Atad3a, Atf5, Atg10, Atg16l1, Atg2a, Atg3, Atg4b, Atg4d, Atg5, Atg7, Atl3,
Atm, Atp11a, Atp13a2, Atp2c1, Atp5f1c, Atp5f1d, Atp5mc2, Atp5mc3, Atp5me, Atp5mj, Atp5pd, Atp5po, Atp6v0d1, Atp6v1a, Atp6v1b2, Atp6v1c1, Atp6v1d, Atp6v1e1, Atp6v1f, Atp6v1g1, Atpsckmt, Atraid, Atxn2l, Atxn7l2, Atxn7l3b,
Aurka, Axdnd1, Azin1, Azin2, B3galnt2, B3galt6, B3glct, B9d1, B9d2, Bach1, Bad, Bag1, Bag4, Bag6, Bahcc1, Banp, Bax, Bbs9, BC049762, Bcas2, Bccip, Bcdin3d, Bckdha, Bcl11b, Bcl2l12,
Bcl7a, Bcl7b, Bfar, Bhlhe40, Bicd2, Birc2, Birc6, Bloc1s2, Bltp3a, Bms1, Bnip2, Bop1, Borcs8, Bphl, Bpnt1, Brap, Brd10, Brd2, Brk1, Brme1, Brms1, Brwd1, Bsg, Bsn, Btbd7,
Btf3, Btrc, C1d, C2cd2l, C2cd3, C8g, Ca7, Cabin1, Cables2, Cacfd1, Cacybp, Cad, Cage1, Caml, Camsap1, Camsap2, Cand1, Cant1, Cap1, Capn5, Capn7, Capns1, Capza2, Carf, Carnmt1,
Casp2, Castor2, Cbarp, Cbfb, Cbr1, Cbx1, Cbx2, Cbx5, Cbx6, Cbx7, Cby1, Cc2d1a, Cc2d1b, Ccar1, Ccdc107, Ccdc124, Ccdc127, Ccdc167, Ccdc171, Ccdc181, Ccdc40, Ccdc43, Ccdc47, Ccdc6, Ccdc62,
Ccdc63, Ccdc78, Ccdc87, Ccdc88c, Ccdc91, Ccdc92, Ccdc93, Ccdc97, Cchcr1, Ccna2, Ccne1, Ccne2, Ccnf, Ccni, Ccnjl, Ccnt2, Ccs, Ccser2, Cct3, Cct5, Cd320, Cd47, Cdan1, Cdc34, Cdc42,
Cdc42bpb, Cdc50a, Cdc7, Cdca3, Cdipt, Cdiptos, Cdk10, Cdk16, Cdk19, Cdk20, Cdk2ap2, Cdkal1, Cdkn2d, Cdon, Cdpf1, Cds2, Cdt1, Cdv3, Cebpzos, Cenpi, Cenpn, Cenpo, Cenps, Cep104, Cep120,
Cep162, Cep170, Cep19, Cep192, Cep250, Cep295, Cep41, Cep57l1, Cep78, Cep85, Cert1, Cfap184, Cfap210, Cfap300, Cfap410, Cfap97, Cfdp1, Chchd4, Chd1l, Cherp, Chid1, Chmp2a, Chmp2b, Chmp3, Chmp5,
Chmp7, Chordc1, Chp1, Chrac1, Chtf18, Chtf8, Ciao1, Ciao3, Cic, Cilk1, Cimap3, Cipc, Cisd1, Cisd2, Cisd3, Cish, Cklf, Cks2, Clasp1, Clcn2, Clcn5, Clk1, Clk4, Cln5, Cln8,
Clock, Clpx, Cltc, Cmc1, Cmc2, Cmtr1, Cmtr2, Cnih1, Cnnm2, Cnot1, Cnot4, Cnot6l, Cnot8, Cnot9, Cnp, Cnppd1, Cntln, Cntrob, Cog2, Cog6, Commd5, Commd6, Comt, Cop1, Copb2,
Copg1, Cops8, Coq2, Coq8a, Coro2a, Cox14, Cox15, Cox18, Cox5b, Cox5b-ps, Cox6a1, Cox6c, Cox7a2l, Cpap, Cpeb2, Cpeb3, Cplane1, Cplane2, Cpsf1, Cpsf3, Cpsf4, Cptp, Crat, Cript, Crkl,
Crocc, Crtc1, Csde1, Cse1l, Csk, Csnk1a1, Csnk1g2, Csnk2b, Cstf3, Ctbp1, Ctcf, Ctdnep1, Ctdspl2, Ctnna3, Ctnnb1, Ctps1, Cul1, Cul4a, Cutc, Cxcr4, Cyb561d2, Cyb5r4, Cycs, Cyren, Cyrib,
Cyth1, D16Ertd472e, D2hgdh, D3Ertd751e, D630036H23Rik, Daam1, Dad1, Dag1, Daglb, Dap, Dap3, Dapk3, Dazap1, Dbf4, Dbi, Dbp, Dcaf1, Dcaf11, Dcaf12, Dcaf17, Dcaf8, Dck, Dclre1a, Dclre1b, Dcp1a,
Dcp2, Dcph1, Dctn1, Dctn4, Dctn5, Dctn6, Dcun1d1, Ddit3, Ddrgk1, Ddx10, Ddx11, Ddx20, Ddx24, Ddx25, Ddx27, Ddx39a, Ddx39b, Ddx42, Ddx54, Ddx56, Ddx59, Dedd2, Def6, Dennd6a, Denr,
Derpc, Dffb, Dhcr7, Dhrs13, Dhrs7b, Dhx34, Dhx37, Dhx9, Dido1, Dip2a, Disp2, Dld, Dlgap4, Dna2, Dnaaf1, Dnaaf10, Dnai1, Dnai4, Dnai7, Dnaja3, Dnajb12, Dnajb6, Dnajb9, Dnajc11, Dnajc13,
Dnajc25, Dnajc3, Dnajc5, Dnajc8, Dnase2a, Dnm1, Dnmt1, Dohh, Donson, Dot1l, Dpf2, Dph3, Dpy30, Dpysl2, Dram1, Drg1, Dsn1, Dtd2, Dtl, Dtnbp1, Dtwd1, Dtx2, Dus1l, Dus3l, Dusp14,
Dut, Dvl1, Dync1li1, Dync2i1, Dynlrb2, Dynlt1, Dynlt2b, Dyrk1b, Dyrk3, E2f6, Eapp, Ebag9, Echdc1, Eed, Eef1akmt1, Eef1d, Eef1e1, Eeig1, Efhc1, Egf, Egln1, Egln2, Ehd1, Ehmt1, Ei24,
Eid1, Eid2, Eid2b, Eif1, Eif2a, Eif2b3, Eif2s2, Eif3a, Eif3d, Eif3e, Eif3h, Eif3k, Eif4b, Eif4e, Eif4g1, Eif4h, Eif5a, Eif6, Elf4, Ell, Elp1, Elp5, Elp6, Emc10, Emc4,
Emc6, Emg1, Eml4, Emsy, Enc1, Enkur, Eno1, Enpp4, Entpd6, Ep400, Epb41, Epm2aip1, Eps15l1, Ercc2, Ercc6, Ercc6l, Erg28, Ergic1, Ergic3, Eri1, Erlin1, Ero1a, Erp29, Esco1, Esrra,
Etfb, Etfdh, Etfrf1, Etv5, Ewsr1, Exd1, Exoc8, Exog, Exosc1, Exosc10, Exosc2, Exosc4, Exosc5, Exosc8, Ext2, Ezh1, Ezh2, Fadd, Faf2, Faim, Fam120c, Fam151b, Fam168b, Fam174a, Fam216a,
Fam219a, Fam220a, Fam222b, Fam227a, Fam227b, Fam234b, Fam53a, Fam98a, Fan1, Fancc, Fancl, Fancm, Farsb, Fasn, Fastkd3, Fau, Fbxl5, Fbxl8, Fbxo30, Fbxo31, Fbxo42, Fbxo46, Fbxo5, Fbxo9, Fbxw11,
Fbxw5, Fcsk, Fdft1, Fem1c, Ferry3, Fgf9, Fgfr1op2, Fhl4, Fignl1, Fip1l1, Fitm2, Fkbp1a, Fkbp2, Fkbp3, Flt3l, Flywch1, Fmr1, Fnbp4, Fndc3a, Focad, Fosb, Foxa3, Foxo3, Frat1, Frmd8,
Fsd1l, Ftl1, Ftsj3, Fut8, Fxr2, Fyttd1, Fzr1, Gabpb1, Gadd45b, Gak, Galnt2, Gapvd1, Garin5a, Gars1, Gatad2a, Gatd1, Gatd3a, Gcc2, Gcfc2, Gclc, Gdpd1, Gemin2, Get1, Gfod2, Gfpt1,
Ggps1, Gid8, Ginm1, Git2, Glmn, Glrx3, Glud1, Gm10190, Gm10717, Gm10719, Gm10720, Gm10941, Gm11175, Gm20458, Gm20503, Gm21992, Gm28043, Gm28557, Gm29609, Gm42878, Gm43552, Gm5113, Gm527, Gm5464, Gm5617,
Gm9776, Gm9903, Gmcl1, Gmeb1, Gmeb2, Gmnn, Gna11, Gnb1, Gnb1l, Gng5, Gnl3, Gnpat, Gnpda2, Gnptab, Golga1, Golga2, Golga4, Golga7, Gopc, Got2, Gpaa1, Gpank1, Gpatch11, Gpatch8, Gpbp1l1,
Gpn3, Gpr137, Gpr157, Gpr19, Gpx4, Gramd4, Grb2, Grhl1, Gripap1, Grpel1, Grpel2, Grsf1, Gsk3b, Gstk1, Gtf2a1, Gtf2f1, Gtf2f2, Gtf2h5, Gtf2i, Gtf3a, Gtf3c1, Gtf3c2, Gtpbp6, Gucd1, Gxylt1,
Gzf1, H2-K1, H3-3a, H6pd, Hacd3, Haghl, Hapln4, Haus3, Haus4, Haus6, Hbs1l, Hdac4, Hdhd2, Hdhd5, Hdlbp, Heatr3, Heatr5b, Hemk2, Herc2, Herc4, Hexim1, Hexim2, Hgs, Hgsnat, Hibadh,
Hilpda, Hinfp, Hint1, Hint3, Hirip3, Hivep3, Hjurp, Hlcs, Hmg20a, Hmgb1, Hmgn1, Hmgxb3, Hmmr, Hmox2, Hnrnpa0, Hnrnpa1, Hnrnph1, Hnrnph3, Hnrnpl, Hnrnpm, Hnrnpu, Hook1, Hook2, Hook3, Hp1bp3,
Hs3st3b1, Hsd17b4, Hsdl1, Hsdl2, Hsf1, Hsf2, Hsp90aa1, Hspa4, Hspa4l, Hspa8, Hspa9, Hspd1, Hspe1, Hyls1, Hyou1, Iars2, Iba57, Icmt, Ids, Ifi27l2a, Ifit2, Ifnar1, Ift122, Ift172, Ift25,
Ift27, Ift38, Ift54, Ift80, Ikbip, Il17rd, Il2, Il3ra, Il4i1, Ilf2, Ilkap, Ilrun, Immt, Ing1, Ing2, Ino80e, Inpp4a, Inpp5f, Insig2, Ints10, Ints11, Ints2, Ints3, Ints7, Ip6k1,
Ipmk, Ipo9, Ipp, Iqcb1, Iqcc, Irak4, Ireb2, Irf2bp2, Irf2bpl, Irf3, Irgq, Isca1, Iscu, Isg20l2, Isoc1, Isy1, Isyna1, Itgb1bp1, Iws1, Izumo4, Jak2, Jak3, Jmjd1c, Jmjd4, Jmy,
Jtb, Kalrn, Kansl1, Kansl3, Kars1, Kat2a, Kat6a, Kat7, Katna1, Katnip, Kbtbd11, Kbtbd12, Kbtbd2, Kbtbd3, Kcnk5, Kctd13, Kctd2, Kdm1b, Kdm3a, Kdm4c, Kdm5c, Kdm7a, Kdsr, Khdrbs1, Kiaa0100,
Kif16b, Kif18b, Kif2a, Kif3a, Kif5b, Kifap3, Kifc1, Kifc5b, Kin, Klc3, Klf13, Klhl10, Klhl11, Klhl22, Klhl7, Klhl9, Knl1, Kpna1, Kpna3, Krcc1, Kremen1, Kri1, Krtcap2, Kxd1, L3mbtl3,
Lamtor3, Las1l, Lbh, Lca5l, Lcorl, Ldha, Leng8, Letmd1, Lgmn, Lig4, Limd1, Limk1, Lin7b, Llgl1, Lnpep, Lpcat1, Lpcat4, Lrba, Lrch3, Lrp1, Lrrc1, Lrrc27, Lrrc42, Lrrc46, Lrrc58,
Lrrc8b, Lrwd1, Lsm1, Lsm11, Lsm12, Lsm14b, Lsm2, Lsm4, Lsm7, Lsm8, Lss, Lta, LTO1, Luc7l2, Lyar, Lyrm9, Lysmd3, Lyst, Maco1, Mad2l1, Mafg, Mageb3, Maged2, Mak16, Maml2,
Maml3, Mamstr, Man1a2, Man1b1, Man2c1, Map1lc3a, Map1lc3b, Map2k2, Map2k7, Map3k11, Map3k14, Map3k2, Map4k1, Map4k3, Mapk7, Mapkap1, Mapkapk5, Mapre3, Marchf5, Mars2, Max, Mbd2, Mbd3, Mbd4, Mbd5,
Mbd6, Mbnl1, Mbtd1, Mcat, Mcee, Mcfd2, Mcm4, Mcoln1, Mcph1, Mcrip1, Mcrs1, Mdm2, Me2, Meaf6, Med11, Med17, Med25, Med26, Med28, Med4, Med7, Mef2a, Mepce, Mesd, Metap1,
Mettl13, Mettl16, Mettl21a, Mettl22, Mettl25b, Mettl8, Mex3c, Mex3d, Mfsd11, Mga, Mgat1, Mgst3, Mib1, Mib2, Mier1, Mier2, Mink1, Mipol1, Mis18a, Mitd1, Mkks, Mknk1, Mknk2, Mkrn2, Mlh1,
Mlh3, Mllt1, Mllt3, Mlx, Mmaa, Mmgt1, Mms19, Mmut, Mob3a, Mocs2, Mok, Mon2, Morc3, Morf4l1, Morn5, Mpdu1, Mpg, Mphosph10, Mphosph6, Mphosph9, Mreg, Mrgbp, Mri1, Mroh1, Mrpl10,
Mrpl12, Mrpl14, Mrpl17, Mrpl22, Mrpl30, Mrpl32, Mrpl36, Mrpl39, Mrpl45, Mrpl49, Mrpl52, Mrpl57, Mrpl9, Mrps12, Mrps14, Mrps18b, Mrps24, Mrps26, Mrps6, Mrs2, Mrtfb, Ms4a4c, Msh3, Msl1, Msl2,
Mtch2, Mtfmt, Mtfr1, Mtfr2, Mtg1, Mtg2, Mthfd1, Mthfsd, Mtln, Mtmr2, Mtmr6, Mtnap1, Mto1, Mtpap, Mtres1, Mtrr, Mutyh, Mvb12a, Mvd, Mxd3, Mxi1, Myb, Mybbp1a, Mycbp, Mycbp2,
Myd88, Mydgf, Myl12a, Mynn, Myo9a, Mypop, Mzt2, N4bp1, Naa12, Naa15, Naa16, Naa25, Naa35, Naa50, Nabp1, Nadk, Nadk2, Nadsyn1, Nae1, Nagk, Nampt, Nanp, Nap1l4, Napg, Narf,
Nat10, Nat9, Naxe, Nbeal1, Ncapg2, Ncaph, Ncbp1, Nckipsd, Ncoa4, Ndc80, Ndel1, Ndfip2, Ndor1, Ndrg3, Ndrg4, Ndufa12, Ndufa13, Ndufa6, Ndufa8, Ndufa9, Ndufab1, Ndufaf4, Ndufb10, Ndufb4, Ndufb6,
Ndufb8, Ndufc1, Ndufs6, Ndufv1, Nek4, Nelfcd, Nelfe, Nf1, Nfat5, Nfxl1, Nfya, Nhlrc1, Nhlrc2, Ninl, Nipal3, Nipsnap3b, Nisch, Nkapl, Noa1, Nob1, Nol4l, Nol7, Nomo1, Nop56, Npat,
Npcd, Nploc4, Npm1, Nprl2, Nprl3, Nrbf2, Nrf1, Nsf, Nsmce3, Nt5c3, Nt5c3b, Ntn3, Ntpcr, Nucb1, Nucleolin, Nudcd2, Nudt19, Nudt2, Nudt3, Nudt4, Nudt7, Nudt9, Nuf2, Numb, Nup107,
Nup214, Nup50, Nup58, Nup85, Nxf1, Nxn, Nxt1, Oard1, Oaz1, Ociad1, Odad1, Odc1, Odr4, Oga, Ogg1, Opa1, Orc2, Orc3, Orc4, Oser1, Osgin2, Ostc, Ostm1, Otud1, Otud3,
Otud6b, Otulin, Oxa1l, Oxnad1, Oxsm, Oxsr1, P4ha1, P4hb, Pa2g4, Pabir1, Pabir2, Pabpc1, Pacc1, Pacrg, Pacsin1, Pafah1b1, Pag1, Pagr1a, Pagr1b, Paics, Paip2, Palb2, Palm, Pals1, Pam16,
Pan3, Pank2, Papola, Pard6a, Pard6b, Park7, Parn, Parp3, Parp6, Pars2, Pate2, Patl1, Patz1, Paxbp1, Paxip1, Pbdc1, Pbld1, Pbld2, Pbx4, Pcbd2, Pcbp1, Pcbp3, Pcca, Pccb, Pcgf1,
Pcgf3, Pcgf6, Pcid2, Pcif1, Pcmt1, Pcmtd1, Pcmtd2, Pcnx3, Pcnx4, Pcyt2, Pdcd4, Pdcd5, Pdcd6ip, Pdcl3, Pde4dip, Pde7a, Pde8a, Pdik1l, Pdk1, Pdrg1, Pds5b, Pdxdc1, Peak1, Peds1, Pelo,
Pelp1, Per1, Pex10, Pex3, Pfdn1, Pfn1, Pgam1, Pgap1, Pgbd5, Pgls, Pgrmc2, Phb1, Phb2, Phc3, Phf1, Phf12, Phf14, Phf21b, Phf23, Phf3, Phlda3, Phospho2, Phtf2, Pi4k2b, Pi4ka,
Pias1, Pias4, Pigc, Pigf, Pigl, Pigp, Pigs, Pigv, Pigx, Pih1d1, Pik3c3, Pim3, Pink1, Pip5k1a, Pisd, Pithd1, Pitpnb, Pkd2l2, Pkmyt1, Pla2g12a, Pla2g6, Plcg1, Plcl1, Pld3, Plekha1,
Plekha3, Plekha8, Plekhb2, Plekhf2, Plekhj1, Plk4, Plod3, Plrg1, Pls1, Plscr3, Pmm1, Pmm2, Pms2, Pnkp, Pnn, Pno1, Pnpla2, Pnrc1, Pofut2, Pofut4, Pola2, Pold1, Polg, Polh, Poli,
Polk, Poln, Polr2a, Polr2b, Polr2e, Polr2f, Polr2h, Polr2i, Polr2j, Polrmt, Pomk, Pomt1, Pop1, Pop5, Pop7, Pot1b, Pou2f1, Ppa1, Ppat, Ppdpf, Ppfia1, Ppia, Ppib, Ppil4, Ppm1d,
Ppm1f, Ppme1, Ppp1cb, Ppp1r10, Ppp1r12a, Ppp1r21, Ppp1r37, Ppp1r3e, Ppp1r8, Ppp2ca, Ppp2r3c, Ppp2r3d, Ppp3cc, Ppp4r2, Ppp4r4, Ppp5c, Ppp6r1, Pptc7, Preb, Prelid3b, Prim1, Prkaa1, Prkab2, Prkag2, Prkar2a,
Prkca, Prkdc, Prkn, Prkrip1, Prmt2, Prmt3, Prmt6, Prmt9, Prorp, Prpf3, Prpf38b, Prps1l3, Prpsap1, Prrc2a, Prxl2a, Prxl2b, Prxl2c, Psap, Psenen, Psma2, Psma3, Psma4, Psmc4, Psmc5, Psmd14,
Psmd2, Psmg1, Psmg4, Pspc1, Pstk, Ptbp3, Ptcd1, Pten, Ptges3, Ptgr2, Ptk2, Ptma, Ptp4a2, Ptp4a3, Ptpa, Ptpn2, Ptpn23, Ptprs, Pts, Pttg1ip, Pum2, Purg, Pus3, Pus7l, Pusl1,
Pwp1, Pygb, Qki, Qpctl, Rab10, Rab14, Rab18, Rab1a, Rab1b, Rab23, Rab35, Rab3gap2, Rab3ip, Rab8a, Rabep1, Rabgap1, Rabggtb, Rabif, Rabl6, Rac1, Rack1, Rad21, Rad23a, Rad23b, Rad51ap1,
Rad54b, Rae1, Ralbp1, Ralgapa2, Ralgapb, Ralgps1, Ralgps2, Ran, Ranbp1, Ranbp3, Ranbp9, Rap2a, Rapgef6, Rars2, Rasa1, Rassf1, Rassf3, Rassf4, Rbak, Rbbp4, Rbbp6, Rbm12b1, Rbm12b2, Rbm14, Rbm17,
Rbm25, Rbm34, Rbm4b, Rbm7, Rbpj, Rbsn, Rbx1, Rc3h1, Rcan3, Rcbtb2, Rcc1, Rchy1, Rdm1, Reep4, Rest, Retreg2, Retreg3, Rev1, Rexo2, Rexo4, Rfc2, Rfesd, Rfwd3, Rfx7, Rfxank,
Rfxap, Rgl1, Rgs19, Rhbdd1, Rhbdd3, Rhbdf2, Rhoa, Rida, Rilpl2, Rita1, Rmdn1, Rmnd1, Rmnd5a, Rmnd5b, Rnd2, Rnf111, Rnf113a2, Rnf114, Rnf130, Rnf14, Rnf145, Rnf149, Rnf170, Rnf19b, Rnf2,
Rnf227, Rnf32, Rnf38, Rnf8, Rnft2, Rnpc3, Rock1, Rock2, Ropn1l, Rpap2, Rpap3, Rpia, Rpl10, Rpl10a, Rpl13a, Rpl14, Rpl19, Rpl22, Rpl22l1, Rpl23, Rpl35, Rpl36, Rpl37a, Rpl5, Rpl7,
Rpl7l1, Rpp30, Rpp38, Rprd1b, Rprd2, Rps10, Rps17, Rps19, Rps23, Rps29, Rps5, Rps6ka5, Rps6kb1, Rps9, Rpsa, Rpusd1, Rpusd3, Rpusd4, Rrbp1, Rrm2, Rrp1b, Rrp9, Rsbn1, Rsrp1, Rtca,
Rtf1, Rtkn2, Rtn3, Rubcn, Rwdd2b, Rxrb, Saal1, Sacs, Sae1, Safb, Safb2, Samhd1, Sap30, Sarm1, Sars1, Sart1, Sart3, Sass6, Sav1, Saysd1, Sbds, Sbf1, Sbf2, Sbk1, Sbno1,
Scaf11, Scamp2, Scamp3, Scamp4, Scap, Sclt1, Scoc, Scp2, Scrn2, Sdcbp, Sdccag8, Sdf4, Sdha, Sdhaf3, Sdhaf4, Sdhb, Sdhd, Sdr39u1, Sec14l1, Sec16a, Sec22c, Sec23ip, Sec24c, Sec61b, Seh1l,
Selenoi, Selenot, Senp2, Senp3, Senp8, Sepsecs, Septin2, Serac1, Serbp1, Serp1, Sesn1, Set, Setd5, Setd6, Sf1, Sf3a2, Sf3b1, Sfmbt1, Sfmbt2, Sfr1, Sfxn2, Sgf29, Sgms1, Sgo1, Sgpp1,
Sgsm3, Sgta, Sh2b1, Sh3bgrl3, Sh3gl1, Sh3glb2, Sh3yl1, Shld2, Shprh, Sike1, Sin3b, Sinhcaf, Sir2l1, Sirt6, Sirt7, Siva1, Six5, Ska1, Ska3, Skap1, Skic2, Skic3, Skil, Slbp, Slc16a1,
Slc16a13, Slc22a5, Slc25a3, Slc25a40, Slc33a1, Slc35a4, Slc35a5, Slc35b3, Slc35e3, Slc35g1, Slc38a12, Slc39a14, Slc39a7, Slc3a2, Slc44a1, Slc46a1, Slc5a3, Slc60a2b, Slc66a1, Slc67a2, Slc68a1, Slc6a6, Slc9d1, Slk, Sltm,
Slu7, Slx4, Slx4ip, Slx9, Smad4, Smad5, Smap1, Smap2, Smarca4, Smarcb1, Smarcc1, Smarce1, Smc4, Smc5, Smchd1, Smdt1, Smg6, Smg9, Smim11, Smim14, Smim7, Smurf1, Smyd3, Snap23, Snap29,
Snap47, Snapc1, Snrk, Snrnp35, Snrnp70, Snrpd2, Snrpd3, Snw1, Snx12, Snx14, Snx3, Snx32, Snx4, Socs1, Socs4, Socs7, Sos1, Sos2, Sox4, Spag9, Spart, Spast, Spata1, Spc24, Spcs3,
Spdye4b, Specc1l, Spg11, Spg7, Spin1, Spopl, Sppl2b, Sppl3, Spring1, Sprtn, Spry4, Spryd7, Sptbn1, Sra1, Srcap, Srfbp1, Srp14, Srpk1, Srr, Srrm1, Srrm2, Srsf1, Srsf11, Srsf2, Srsf5,
Srsf7, Srsf9, Ssc4d, Ssh1, Ssh2, Ssmem1, Ssna1, St6galnac4, St8sia4, Stag1, Stard5, Stard7, Stau1, Stim2, Stk32c, Stk38, Stn1, Stpg1, Strap, Strn3, Stt3b, Stx12, Stx17, Stx1a, Stx2,
Stx4a, Stx7, Stxbp3, Stxbp5, Styk1, Sucla2, Suco, Sufu, Sugp2, Sumf2, Supt3, Supt4a, Surf6, Susd6, Suv39h1, Suv39h2, Svbp, Svil, Swi5, Syf2, Sympk, Syngr4, Sypl1, Sys1, Szrd1,
Tada2a, Tada2b, Taf13, Taf1a, Taf4, Taf4b, Tamm41, Taok1, Taok2, Tarbp1, Tardbp, Tars1, Tasor2, Tax1bp1, Tax1bp3, Tbc1d10b, Tbc1d15, Tbc1d20, Tbc1d24, Tbc1d25, Tbc1d5, Tbc1d7, Tbca, Tbcb, Tbk1,
Tcaim, Tceanc, Tcf19, Tcf25, Tcta, Tdg, Tdp1, Tdp2, Tdrd3, Tdrd7, Tedc1, Telo2, Tent2, Tent4a, Tent5c, Terf2ip, Tex30, Tfdp1, Tfg, Tgds, Tgfbrap1, Tgif1, Tgs1, Thap12, Thap4,
Thap7, Thnsl1, Thoc3, Thop1, Thumpd3, Tia1, Tial1, Tifa, Tigar, Tigd2, Tigd5, Timm13, Timm21, Timm8b, Timm9, Tm2d3, Tm9sf2, Tmbim6, Tmcc1, Tmed3, Tmed4, Tmed9, Tmem106b, Tmem106c, Tmem109,
Tmem115, Tmem116, Tmem120b, Tmem127, Tmem131, Tmem135, Tmem143, Tmem147, Tmem14a, Tmem167b, Tmem170b, Tmem175, Tmem185a, Tmem19, Tmem201, Tmem209, Tmem223, Tmem237, Tmem263, Tmem38a, Tmem38b, Tmem39a, Tmem43, Tmem50a, Tmem60,
Tmem63a, Tmem63b, Tmem65, Tmem68, Tmem70, Tmem97, Tmf1, Tmod3, Tmx1, Tmx3, Tnfrsf9, Tnik, Tnk2, Tnks2, Tnrc6c, Toe1, Tollip, Tomm20, Tomm7, Top1, Tor1aip1, Tor1aip2, Tpm1, Tpmt, Tpr,
Tpt1, Tradd, Tram1, Trappc1, Trappc12, Trappc13, Trappc2b, Trappc3, Trappc3l, Trappc9, Trib1, Trib2, Trim13, Trim23, Trim25, Trim32, Trim37, Trim46, Trim59, Trim68, Trit1, Trmo, Trmt11, Trmt2a, Trp53i13,
Trpm2, Trpm8, Tsacc, Tsc22d1, Tsen2, Tsen54, Tsga10, Tstd2, Ttc13, Ttc27, Ttc3, Ttc38, Ttc39b, Ttc39d, Ttc9c, Ttf1, Tti1, Ttll1, Ttll12, Ttll5, Tubb5, Tubd1, Tubg1, Tubg2, Tubgcp3,
Tubgcp4, Twf2, Txlna, Txndc11, Txndc15, Txndc9, Txnl4a, Tyw1, Tzmp1, U2af1, U2af1l4, U2af2, Uba2, Uba52, Ubac2, Ubb, Ubc, Ube2d2a, Ube2d3, Ube2g1, Ube2k, Ube2m, Ube2s, Ube2v1, Ube3a,
Ube3c, Ube4a, Ublcp1, Ubn2, Ubr2, Ubr4, Ubtd1, Ubxn1, Ubxn7, Uchl3, Uck1, Ufsp1, Ugcg, Uimc1, Ulk1, Unc45a, Unc5cl, Ung, Unk, Upf1, Upf2, Uqcc2, Uqcc5, Uqcr10, Uqcr11,
Uqcrc1, Uri1, Uros, Usf1, Usf2, Uso1, Usp1, Usp10, Usp12, Usp21, Usp22, Usp28, Usp36, Usp37, Usp38, Usp45, Usp48, Usp5, Usp8, Uspl1, Utp18, Utp23, Utp4, Uvssa, Uxs1,
Vamp3, Vapa, Vapb, Vars2, Vash1, Vcan, Vcf1, Vcl, Vcpip1, Vcpkmt, Vdac3, Vgf, Vkorc1l1, Vps11, Vps13a, Vps13c, Vps26b, Vps35, Vps37c, Vps8, Vrk3, Vti1b, Wac, Wapl, Wars2,
Wbp2, Wdfy2, Wdhd1, Wdr1, Wdr12, Wdr18, Wdr33, Wdr35, Wdr38, Wdr4, Wdr43, Wdr44, Wdr5, Wdr5b, Wdr75, Wdr89, Wdsub1, Wdtc1, Wipf2, Wipi2, Wnk1, Wrn, Wrnip1, Wwox, Wwp1,
Xpa, Xpo4, Xpo5, Xpo7, Xrcc1, Xrcc2, Xrcc5, Yars2, Yeats4, Yipf2, Yipf5, Yjefn3, Yju2b, Ykt6, Ylpm1, Ythdc1, Ythdf1, Ywhae, Ywhag, Ywhah, Zbed4, Zbtb1, Zbtb12, Zbtb14, Zbtb17,
Zbtb25, Zbtb41, Zbtb43, Zbtb44, Zbtb49, Zbtb7a, Zbtb8os, Zc3h12d, Zc3h14, Zc3h15, Zc3h18, Zc3h3, Zc3h8, Zcchc7, Zcwpw1, Zdhhc12, Zdhhc16, Zfand3, Zfas1, Zfat, Zfp106, Zfp12, Zfp141, Zfp146, Zfp180,
Zfp182, Zfp2, Zfp213, Zfp217, Zfp236, Zfp24, Zfp248, Zfp251, Zfp260, Zfp27, Zfp281, Zfp287, Zfp30, Zfp300, Zfp318, Zfp329, Zfp346, Zfp382, Zfp408, Zfp438, Zfp444, Zfp446, Zfp473, Zfp518b, Zfp526,
Zfp60, Zfp605, Zfp623, Zfp638, Zfp639, Zfp64, Zfp652, Zfp653, Zfp664, Zfp672, Zfp68, Zfp69, Zfp696, Zfp708, Zfp719, Zfp740, Zfp770, Zfp784, Zfp787, Zfp800, Zfp82, Zfp827, Zfp90, Zfp91, Zfp94,
Zfp961, Zfr, Zfyve16, Zgrf1, Zhx3, Zkscan16, Zmat2, Zmat3, Zmat5, Zmym1, Zmym4, Zmym6, Zmynd19, Znfx1, Znhit1, Znrf1, Zpbp2, Zscan12, Zscan29, Zwint, Zxdc
